# cell cortex

Organism: Candida albicans SC5314
Source: Gene Ontology annotations
Aspect: cellular component
Evidence codes: IBA biological aspect of ancestor; IDA direct assay; IEA electronic annotation

The region of a cell that lies just beneath the plasma membrane and often, but not always, contains a network of actin filaments and associated proteins.

Genes annotated directly (6):
- CBK1 (serine/threonine protein kinase): located in, IDA PMID:21593210
- CDC10 (septin): located in, IDA PMID:16002645
- CDC12 (septin): located in, IDA PMID:16002645
- MOB2 (Mob2p): located in, IDA PMID:21593210; IEA
- PPP1: located in, IDA PMID:41218072
- RSR1 (Ras family GTPase): located in, IDA PMID:16002653

Genes annotated directly: located in, IEA (6):
CAALFM_C106700WA CAALFM_C703480WA CDC42 PIN3 SAC1 TSC11

Genes annotated directly: is active in, IBA (14):
FRK1, RGA2, PFY1, BEM3, ARP2, NUM11, IQG1, SUR7, CAALFM_C503150WA, RGD1, CAS4, KAR9, SAC7, FMP45

Further genes annotated to more specific terms (105):
ABP1 ACT1 ARC15 ARC18 ARE2 ARP3 BEM1 BMH1 BNI1 BNR1 BUD6 CAALFM_C104200CA CAALFM_C107440WA CAALFM_C108840WA CAALFM_C111250WA CAALFM_C113690CA CAALFM_C204850CA CAALFM_C207640WA CAALFM_C208160CA CAALFM_C209710CA CAALFM_C301510WA CAALFM_C307770CA CAALFM_C401950WA CAALFM_C600260WA CAALFM_C600660CA
CAALFM_C600890WA CAALFM_CR00600CA CAALFM_CR01180WA CAALFM_CR03520CA CAALFM_CR07190WA CDC11 CDC14 CDC24 CDC3 CHC1 CHO2 CLC1 CMP1 COF1 CRN1 CST20 DBF2 DNM1 ECM7 ENT2 ERG11 EVP1 EXO70 EXO84 GIN4
GLC7 GSC1 HOF1 HSL1 HST6 ICE2 INT1 IST2 KAR2 KAR3 KIN2 LRG1 LRO1 LSP1 MLC1 MOB1 MYO1 MYO2 MYO5 NAP1 OBPA OLE1 OSH3 PIL1 RAS1
RCY1 RGD3 RHO1 ROM2 RVS161 RVS162 RVS167 SAC6 SEC10 SEC15 SEC2 SEC3 SEC5 SEC6 SEC8 SEP7 SFH5 SLA2 SLM2 SMT3 SPA2 SPR28 SPR3 SSU81 TCB1
TCB3 TPD3 TPM2 WAL1 YPT31

Identifier: GO:0005938
Parent terms: is a cytoplasm; part of cell periphery
Child terms with annotated genes: polarisome (4); exocyst (9); septin ring (12); cortical cytoskeleton (59); septin complex (7); cleavage apparatus septin structure (5); cortical endoplasmic reticulum (17); endocytic patch (27); cortical dynamic polarity patch (9); cell cortex region (52)
